# chi

Organism: Homo sapiens
Source: Harmonizome dataset GeneRIF Biological Term Annotations
Set type: biological term
Association: gene-biological term associations from literature-supported statements describing functions of genes
Measurement: association by literature curation

Genes (7):
- CDKN1A (cyclin dependent kinase inhibitor 1A)
- ACE (angiotensin I converting enzyme)
- ENO1 (enolase 1)
- TNF (tumor necrosis factor)
- DNMT3B (DNA methyltransferase 3 beta)
- ABCC8 (ATP binding cassette subfamily C member 8)
- KCNJ11 (potassium inwardly rectifying channel subfamily J member 11)
